Type 1 muscle fiber predominance
Homo sapiens, Human Phenotype Ontology gene annotations

An abnormal predominance of type I muscle fibers (in general, this feature can only be observed on muscle biopsy).

Identifier: HP:0003803
Synonyms: Type 1 muscle fibre predominance; Type I muscle fiber predominance; Type I muscle fibre predominance
Parent terms: is a Abnormal muscle fiber-type distribution

Genes with this phenotype in their diseases (64):
- ACTA1 (actin alpha 1, skeletal muscle): congenital myopathy 2a, typical, autosomal dominant (OMIM:161800); Typical nemaline myopathy (ORPHA:171436, frequent); Intermediate nemaline myopathy (ORPHA:171433, frequent); 3 more
- ACTN2 (actinin alpha 2): myopathy, congenital, with structured cores and z-line abnormalities (OMIM:618654, 2/2); myopathy, distal, 6, adult-onset, autosomal dominant (OMIM:618655)
- AGTPBP1 (ATP/GTP binding carboxypeptidase 1): neurodegeneration, childhood-onset, with cerebellar atrophy (OMIM:618276, 2/3)
- ALG14 (ALG14 UDP-N-acetylglucosaminyltransferase subunit): Congenital myasthenic syndrome with glycosylation defect (ORPHA:353327, occasional)
- ALG2 (ALG2 alpha-1,3/1,6-mannosyltransferase): Congenital myasthenic syndrome with glycosylation defect (ORPHA:353327, occasional); congenital myasthenic syndrome 14 (OMIM:616228, 1/2)
- BIN1 (bridging integrator 1): Autosomal recessive centronuclear myopathy (ORPHA:169186, occasional); Autosomal dominant centronuclear myopathy (ORPHA:169189, frequent)
- CAV3 (caveolin 3): distal myopathy Tateyama type (OMIM:614321, 1/1)
- CCDC78 (coiled-coil domain containing 78): congenital myopathy with internal nuclei and atypical cores (OMIM:614807, 2/3)
- CFL2 (cofilin 2): Typical nemaline myopathy (ORPHA:171436, frequent); nemaline myopathy 7 (OMIM:610687, 2/2)
- CHRNB1 (cholinergic receptor nicotinic beta 1 subunit): congenital myasthenic syndrome 2A (OMIM:616313, 1/1)
- COL13A1 (collagen type XIII alpha 1 chain): Synaptic congenital myasthenic syndrome (ORPHA:98915, occasional)
- COL6A1 (collagen type VI alpha 1 chain): Ullrich congenital muscular dystrophy 1A (OMIM:254090)
- COLQ (collagen like tail subunit of asymmetric acetylcholinesterase): Synaptic congenital myasthenic syndrome (ORPHA:98915, occasional); congenital myasthenic syndrome 5 (OMIM:603034, 2/2)
- DNM2 (dynamin 2): Autosomal dominant centronuclear myopathy (ORPHA:169189, frequent); autosomal dominant centronuclear myopathy (OMIM:160150)
- DPAGT1 (dolichyl-phosphate N-acetylglucosaminephosphotransferase 1): Congenital myasthenic syndrome with glycosylation defect (ORPHA:353327, occasional)
- DST (dystonin): congenital myopathy 29 (OMIM:621510, 2/2)
- DTNA (dystrobrevin alpha): myopathy with myalgia, increased serum creatine kinase, and with or without episodic rhabdomyolysis 2 (OMIM:620971, 1/8)
- FKBP14 (FKBP prolyl isomerase 14): Ehlers-Danlos syndrome, kyphoscoliotic type, 2 (OMIM:614557, 1/1)
- FXR1 (FMR1 autosomal homolog 1): myopathy, congenital proximal, with minicore lesions (OMIM:618823)
- GARS1 (glycyl-tRNA synthetase 1): spinal muscular atrophy, infantile, James type (OMIM:619042, 1/1)
- GDAP1 (ganglioside induced differentiation associated protein 1): Charcot-Marie-Tooth disease recessive intermediate A (OMIM:608340, 1/2)
- GFPT1 (glutamine--fructose-6-phosphate transaminase 1): Congenital myasthenic syndrome with glycosylation defect (ORPHA:353327, occasional)
- GMPPB (GDP-mannose pyrophosphorylase B): Congenital myasthenic syndrome with glycosylation defect (ORPHA:353327, occasional)
- GYG1 (glycogenin 1): glycogen storage disease XV (OMIM:613507, 1/1)
- GYS1 (glycogen synthase 1): glycogen storage disease due to muscle and heart glycogen synthase deficiency (OMIM:611556, 2/2)
- HMGCR (3-hydroxy-3-methylglutaryl-CoA reductase): muscular dystrophy, limb-girdle, autosomal recessive 28 (OMIM:620375, 4/4)
- JPH1 (junctophilin 1): congenital myopathy 25 (OMIM:620964, 3/3)
- KBTBD13 (kelch repeat and BTB domain containing 13): Childhood-onset nemaline myopathy (ORPHA:171439, frequent)
- KCNA1 (potassium voltage-gated channel subfamily A member 1): Hereditary continuous muscle fiber activity (ORPHA:972, very frequent)
- KLHL40 (kelch like family member 40): Severe congenital nemaline myopathy (ORPHA:171430, frequent)
- KLHL41 (kelch like family member 41): Typical nemaline myopathy (ORPHA:171436, frequent); Intermediate nemaline myopathy (ORPHA:171433, frequent); Severe congenital nemaline myopathy (ORPHA:171430, frequent); 1 more
- LAMB2 (laminin subunit beta 2): Synaptic congenital myasthenic syndrome (ORPHA:98915, occasional)
- LMOD3 (leiomodin 3): Typical nemaline myopathy (ORPHA:171436, frequent); Severe congenital nemaline myopathy (ORPHA:171430, frequent)
- LRP4 (LDL receptor related protein 4): congenital myasthenic syndrome 17 (OMIM:616304, 1/1)
- MAP3K20 (mitogen-activated protein kinase kinase kinase 20): myopathy, centronuclear, 6, with fiber-type disproportion (OMIM:617760, 4/4)
- MB (myoglobin): myopathy, sarcoplasmic body (OMIM:620286, 8/14)
- MTMR14 (myotubularin related protein 14): Autosomal dominant centronuclear myopathy (ORPHA:169189, frequent); autosomal dominant centronuclear myopathy (OMIM:160150)
- MYF6 (myogenic factor 6): Autosomal dominant centronuclear myopathy (ORPHA:169189, frequent)
- MYH2 (myosin heavy chain 2): myopathy, proximal, and ophthalmoplegia (OMIM:605637, 1/1)
- MYH7 (myosin heavy chain 7): Laing distal myopathy (ORPHA:59135, frequent); MYH7-related skeletal myopathy (OMIM:160500); myopathy, myosin storage, autosomal recessive (OMIM:255160); 1 more
- MYL1 (myosin light chain 1): congenital myopathy with reduced type 2 muscle fibers (OMIM:618414, 1/2)
- MYPN (myopalladin): MYPN-related myopathy (OMIM:617336, 4/4); Childhood-onset nemaline myopathy (ORPHA:171439, frequent)
- NEB (nebulin): nemaline myopathy 2 (OMIM:256030); Typical nemaline myopathy (ORPHA:171436, frequent); Intermediate nemaline myopathy (ORPHA:171433, frequent); 2 more
- PNPT1 (polyribonucleotide nucleotidyltransferase 1): Combined oxidative phosphorylation defect type 13 (ORPHA:319514, occasional)
- POMT1 (protein O-mannosyltransferase 1): POMT1-related limb-girdle muscular dystrophy R11 (ORPHA:86812, occasional)
- RFC4 (replication factor C subunit 4): Morimoto-Ryu-Malicdan neuromuscular syndrome (OMIM:621010, 1/1)
- RYR1 (ryanodine receptor 1): Autosomal recessive centronuclear myopathy (ORPHA:169186, occasional); Central core disease (ORPHA:597, frequent); Autosomal dominant centronuclear myopathy (ORPHA:169189, frequent); 5 more
- RYR3 (ryanodine receptor 3): congenital myopathy 20 (OMIM:620310, 1/1)
- SELENON (selenoprotein N): rigid spine muscular dystrophy 1 (OMIM:602771, 8/8)
- SGCG (sarcoglycan gamma): autosomal recessive limb-girdle muscular dystrophy type 2C (OMIM:253700, 1/1)
- SLC25A12 (solute carrier family 25 member 12): developmental and epileptic encephalopathy, 39 (OMIM:612949, 1/2)
- SMN1 (survival of motor neuron 1, telomeric): spinal muscular atrophy, type IV (OMIM:271150, 1/1)
- SPEG (striated muscle enriched protein kinase): Autosomal recessive centronuclear myopathy (ORPHA:169186, occasional)
- STIM1 (stromal interaction molecule 1): myopathy, tubular aggregate, 1 (OMIM:160565, 6/9)
- TAMM41 (TAM41 mitochondrial translocator assembly and maintenance homolog): combined oxidative phosphorylation deficiency 56 (OMIM:620139, 1/2)
- TNNC2 (troponin C2, fast skeletal type): congenital myopathy 15 (OMIM:620161, 1/2)
- TNNT1 (troponin T1, slow skeletal type): nemaline myopathy 5C, autosomal dominant (OMIM:620389, 5/10); Amish nemaline myopathy (ORPHA:98902, frequent); nemaline myopathy 5 (OMIM:605355, 4/4)
- TPM2 (tropomyosin 2): Typical nemaline myopathy (ORPHA:171436, frequent); congenital myopathy 23 (OMIM:609285, 1/7); Childhood-onset nemaline myopathy (ORPHA:171439, frequent)
- TPM3 (tropomyosin 3): Intermediate nemaline myopathy (ORPHA:171433, frequent); Childhood-onset nemaline myopathy (ORPHA:171439, frequent)
- TTN (titin): Autosomal recessive centronuclear myopathy (ORPHA:169186, occasional); Hereditary myopathy with early respiratory failure (ORPHA:178464, frequent)
- UNC13A (unc-13 homolog A): neurodevelopmental disorder with hypotonia, epilepsy, and absent speech (OMIM:621455, 1/1)
- UNC45B (unc-45 myosin chaperone B): myofibrillar myopathy 11 (OMIM:619178, 6/8)
- VCP (valosin containing protein): frontotemporal dementia and/or amyotrophic lateral sclerosis 6 (OMIM:613954, 1/1)
- WSB2 (WD repeat and SOCS box containing 2): Luo-Agrawal neurodevelopmental syndrome (OMIM:621552, 1/1)
